Transcription factor: ZBED3 (zinc finger BED-type containing 3)
Species: Homo sapiens
Database: ChEA3 tissue library, skin
Content: genes co-expressed with the factor in samples of this tissue

Co-expressed genes (300):
SLC41A1, PATL1, HNRNPUL1, ATN1, POM121C, SRCAP, DVL3, RAB7A, GNAS, AGPAT1, CLPTM1, SCAF4, EIF2AK1, CS, HNRNPUL2-BSCL2, CCDC97, ATXN2L, POLR2A, AHCYL1, SELENON, CNOT3, RANBP10, SRRM2, PABPC1, RAP1A,
PBX2, HNRNPUL2, ATP6V0C, PCDHGB7, HGSNAT, GSK3A, POM121, ATF7, F8A3, PITPNA, SEPHS2, PTMS, TPP1, MGRN1, GDI1, ANP32B, MLLT1, DAG1, ARHGAP35, CTDNEP1, PCP4L1, GLI3, WASF2, ATP2A2, RAB11B,
KHSRP, PRKACA, GBF1, ZMIZ1, SAP130, VAC14, PCSK4, ABL1, GANAB, NEO1, ZNF384, SYVN1, SF1, PRRC2A, SF3A1, ZNF592, SGPP2, SP2, SAFB, NUCLEOLIN, UBE2Q1, MAPK7, PCGF2, TP53I11, FOXP4,
NCOA6, EPHX1, SNAP29, PTPN23, CPSF7, MT-ND4L, CHERP, INPPL1, GNB1, WDTC1, PROSER1, PRKCSH, GATAD2B, UBE2I, GOLM1, MAP4, ZDHHC9, CRTC2, BRPF3, NUP214, NCOR2, RTF1, GRINA, PRPF8, FXYD6,
MEGF8, HCFC1, C1QTNF4, SZRD1, CAPNS1, ANKRD52, PCBP2, CIZ1, EMC7, RP11-112L18.1, CARM1, MAST2, BAG6, SMARCD1, CDK16, CIC, DYRK1B, NFIX, RAB5B, YLPM1, RP4-740C4.5, TMEM109, CALM3, RAVER1, UBAP2L,
SAMD4B, NLGN2, EFNB3, RIPOR1, PTBP1, ATP1A1, BCORL1, CMTM1, PSME3, SETD1A, TAF15, LARP1, SMG7, SKI, REPIN1, XRCC1, ARF3, CYB5R3, TMEM184B, PM20D1, TSPAN18, ARHGDIA, GORASP2, TMEM94, HIPK2,
PACS1, ZBTB12, CCDC106, FA2H, TMT1B, FKBP1AP2, ZFAND3, SETD1B, SOBP, ARCN1, PCBP1, UTP3, PYGO2, RAC1, TBC1D20, ZNF865, OTX1, LL0XNC01-240C2.1, ZNF853, DLGAP4, SORBS3, BSG, NCSTN, MED14, SUPT6H,
ANKHD1-EIF4EBP3, ANKRD11, RPL28, PI4KA, WIZ, SLC35A4, CRTC1, TESK1, AWAT2, TMEM240, RPRD2, RP11-697E2.7, UBA1, CTDSP2, CRTC3, CAMTA2, FAM234A, LSM12P1, SIX5, SF3A2, GNAI2, CCNI, TTYH3, PCDHGB2, UNC119B,
DDI2, MEF2D, OTUD5, LLGL1, SREBF2, NFIC, MARCKSL1, RPS16, IRX6, EP300, UBTF, RRAGA, CASC3, RAB5C, SCAMP2, ACIN1, SF3B4, PCNX3, RARA, CDK11B, MOGAT2, RERE, ZCCHC14, SLC25A23, MAP2K7,
ZNF777, SLC35E2B, BCL9, ELK1, WBP11, MT-ND1, MAML1, HNRNPM, NDST1, MC5R, HNRNPAB, SYNGAP1, RAI1, DTX3, RP11-1113L8.6, CUX2, XPO6, UBE2QL1, EPAS1, MBD6, EPB41L1, MAPKAPK2, NAA60, WNK1, GNA12,
SCAF1, GLYR1, LRFN3, SNX12, ENTREP3, SETD5, CERS1, OR7E130P, RELA, YBX1, RP11-603B24.2, MEN1, AGPAT3, FBRS, LASP1, MTA1, TGOLN2, OCRL, F8A1, ATG9A, CBX1, SMARCC1, IQSEC1, DLG4, AC021106.1,
DOK3, RAB1B, EIF3C, MDC1, SCAMP4, SMARCB1, TNFRSF1A, ACVR1B, PRCC, HIRA, APP, ILF3, PIP5K1C, SNRNP200, ADD1, RAB11FIP3, TP53INP2, AC138969.4, AP2B1, FAM168B, NXPH4, TMEM198, SEC14L1, BTBD2, FAM168A
